# ZNF385A (zinc finger protein 385A)

Organism: Homo sapiens
Source: ChEA3 tissue library, colon
Content: genes co-expressed with the factor in samples of this tissue

Co-expressed genes (300):
CHST11, GRK6, RUNX3, FCHO1, COTL1, SHKBP1, SLC2A6, CNN2, ZAP70, RAB39B, RGS19, LTB4R, IRF5, PRMT2IP, CD33, RHBDF2, NOD2, TNFRSF1B, PRF1, CFP, CDC25B, ARRB2, LRFN1, AGAP2, PSTPIP2,
SKAP1, RIN3, SMIM1, LILRA1, DBH, CNPY3, KCNAB2, POM121C, NINJ1, TRPV2, CD300LB, PILRA, NELL2, MRTFA, TBKBP1, STX11, AP1S2, STARD3, CDH23, SLC2A3, TREML2, IMPDH1, THEMIS2, PIK3R5, SIPA1,
NPRL3, APEX2, TLE3, LAT2, NCKAP5L, AMPD2, PRAM1, FBXO41, SLC16A6, JAML, SPNS3, RARA, CD8B, ANKRD13D, DEF8, MOB3A, CALHM2, FGR, RP11-19J5.1, CBFA2T3, CARD9, DENND4B, KRT23, ADCY7, WAS,
LILRB2, APOBEC3C, LRRC25, ZNF319, PHF21A, FMNL1, NME8, PACS1, RBP1, ABCD1, CD300C, RNF166, GPR132, OSCAR, LILRB3, ITGAX, SELPLG, SNX10, EMP3, PPM1M, SH2B2, CD8B2, SLC46A2, ARHGAP4, LRCH4,
CHST13, RFLNB, MYO1G, UCP2, RELT, IL10RA, LIMK1, CCDC97, NAGK, FES, CCND3, SNN, CX3CR1, CRYGN, CD300A, TMEM121B, SUSD4, CLEC7A, PKN1, TRIB2, TCF7, ERVMER34-1, LST1, CCR7, POM121,
PPP1R18, SCN5A, TCAP, NFAM1, PLPPR2, HRH2, BTG4, NGFR, NRGN, EN2, NCF1, RASSF5, SUSD3, RASGRP4, LIMS4, KCNJ5, TBXT, C10orf105, VAV1, ZNF467, NTNG2, NLRC4, AC090018.1, CEACAM21, FCN1,
ARL4C, AC079325.6, PARVG, S1PR5, ABCA7, LILRA2, UROC1, CRTC2, AGER, ADGRE3, RBP7, TAF6, DGKZ, MRPS36P5, P2RY13, MIIP, SIRPB1, RHOG, SIGLEC9, ANXA6, PLCB2, IFI30, CST7, SIRPB2, TTYH2,
CPA5, CD48, NCF1C, LCP1, PDE4A, CSTA, TSPAN32, GPSM3, PSTPIP1, ITGB2, PASD1, CLEC12A, WNT6, RASGRF1, RAC2, LY86, SPI1, LSP1, SNX20, MEFV, CD300LF, MEN1, SMARCD1, HCK, SIGLEC5,
TRPM2, C19orf38, DEF6, ACD, SIGLEC14, LMO2, DHX34, BCL9L, TGFB1, FGD3, SIGLEC7, IFNL3P1, PIP4K2A, EGR4, FBXL16, NCF1B, PIK3CD, NFE2, DENND5A, NRROS, CYTH4, TLR8, SLC19A1, MUC16, PADI3,
LAPTM5, STMN3, FCGR1BP, ARHGAP9, STRADA, MAD2L2, KRT74, ADGRE5, ADAM8, TNFAIP2, TLR2, C5AR1, MAP4K2, STK10, ARPC1B, PHC2, NLRP1, RGS14, ITGAM, USP11, FUT7, FBXO44, R3HDM4, SYK, CBL,
PTPN6, ARHGDIB, RP11-848G14.5, NCF2, UNC119, C11orf21, FAM78A, IFITM2, ARHGAP30, GAB3, AC087762.1, FGD2, MYO1F, CLEC4A, ABTB3, HK3, LPAR2, LILRA5, PCYOX1L, BCORL1, RP4-669L17.8, RP11-305F5.2, SEMA4A, SELL, BIN2,
STRA6, ARHGAP25, SRGAP2, CD244, XPO6, EEFSEC, PGS1, MICB, C16orf54, ADRA2C, SMIM10, MNDA, LILRA6, LY6E, CORO1A, CCM2, CHRND, APBB1IP, RNF44, PRRT4, CD300E, NDOR1, MS4A14, LEF1, PCIF1
